Gene list: trr-1
Species: Caenorhabditis elegans
Database: WormEnrichr library Gene Interaction Hubs BioGRID 2018
Set type: interaction partners of the named gene

Genes (13):
efl-1 eor-1 eor-2 sos-1 bar-1 lin-25 sel-12 vab-1 ced-10 lin-12 sur-2 let-60 ark-1
